Set: hematopoietic stem cell proliferation
Species: Homo sapiens
Database: Harmonizome dataset GO Biological Process Annotations 2025
Description: The expansion of a hematopoietic stem cell population by cell division. A hematopoietic stem cell is a stem cell from which all cells of the lymphoid and myeloid lineages develop. (Gene Ontology, GO_0071425)
Link: http://amigo.geneontology.org/amigo/term/GO:0071425
Set type: biological process
Association: gene-biological process associations from curated gene annotations
Measurement: association by literature curation

Genes (12):
ANG, ARIH2, CD34, ETV6, MECOM, RUNX1, SFRP2, WNT10B, WNT2B, WNT5A, YJEFN3, YTHDF2
